IDG Drug Targets 2022
Organism: Homo sapiens
Source: Enrichr
Each entry lists protein targets of a drug or compound.

CHRND, CHRNA2, CHRNA1, CHRNA4, CHRNA3, CHRNA7, KCNN3, CHRNB1 (Atracurium)
CHRM3, CHRNA2, CHRM4, CHRM1, CHRM2, CHRM5 (Biperiden)
ADRA1D, HTR1A, ADRA2C, ADRA1B, ADRA2B, ADRA1A, ADRA2A (Brimonidine)
SIGMAR1, HTR2A, DRD1, DRD2, HTR1A, DRD3, DRD4, DRD5 (Remoxipride)
GRIN3A, GRIN2B, GRIN3B, GRIN2A, GRIN2D, GRIN2C, GRIN1, KCNH2 (Budipine)
SIGMAR1, EBP, CACNG1, ADRA1D, ADRA2C, ADRA1B, ADRA1A, ADRA2A (Buflomedil)
SIGMAR1, ADRB1, ADRB2, ADRB3, HTR1A, SLC6A4 (Levobunolol)
SLC12A3, CA2, CA1, CA4, KCNMA1 (Benzthiazide)
ACE, LTA4H, F2, REN, PTGS1, PTGS2 (Captopril)
SIGMAR1, CHRM1, CHRM2, PRCP, SLC6A3 (Caramiphen)
CHRM3, CHRM4, CHRM1, CHRM2, CHRM5 (Aclatonium)
SIGMAR1, CHRM1, CHRM2, SLC22A1, PRCP, SLC6A3 (Pentoxyverine)
MMP1, MMP2, MMP9, COMT, PTGS2 (Cefotetan)
GRK2, L3MBTL1, PTPN11, PTPN6, TPT1 (Cefsulodin)
P4HA1, PLOD1, SLC23A2, SLC23A1, TYR (Ascorbic Acid)
PTPN7, MMP9, SLC22A8, SSTR4, SLC22A11, PTGS2 (Cefalotin)
GALE, SLC12A1, GSTO1, AKR1B1, GSTP1, GSTA1 (Ethacrynic Acid)
OPRD1, AKR1B1, ADAM9, CTSE, CTSD (Chlorambucil)
CBS, PDXK, PSAT1, SHMT1, PNPO, PDXP (Pyridoxine)
NOS3, KCNMA1, KCNN2, NOS1, KCNN4, NOS2 (Chlorzoxazone)
PTPN1, SLC25A4, SLC17A9, SLC25A6, SLC25A5 (Clodronic Acid)
POLA1, RRM2, UCK2, UCK1, RRM1, PRPS1, PDE2A (Clofarabine)
GABRA3, GABRA2, GABRB3, GABRB2, GABRA1, GABRA5, GABRG2 (Clorazepate)
NQO2, MTNR1B, MTNR1A, HRH3, MPO, CYP1B1, HTR2B, RORA (Melatonin)
SLC47A1, ANXA1, FNTB, KCNA1, FNTA, NR3C1, SHBG, SERPINA6 (Cortisone Acetate)
GRIN3A, GRIN2B, GRIN3B, GRIN2A, CYP3A4, GRIN2D, GRIN2C, GRIN1 (Cycloserine)
CYP2D6, ADRB1, HTR2A, ADRB2, HTR2B, ADRB3, HTR1A (Bopindolol)
HTR2C, HTR2A, HTR2B, ADRA1D, HTR1A, ADRA1B, ADRA2B, ADRA1A (Dapiprazole)
ABCB1, MMP2, ABCC6, TOP2A, ABCC1, ABCG2 (Daunorubicin)
GLRA1, KCNK10, KCNK9, KCNK18, KCNK2, KCNK3 (Enflurane)
GABRA3, GABRA2, GABRB2, GABRA1, GABRA5, GABRG1, GABRG3, GABRG2 (Remimazolam)
HTR2C, HTR2A, HTR2B, NR3C2, NR3C1, SHBG, SERPINA6 (Desoxycortone)
AR, PGR, NR3C2, NR3C1, FABP1 (Dexamethasone Palmitate)
AR, PGR, NR3C2, NR3C1, FABP1 (Dexamethasone Valerate)
DRD1, DRD2, SLC6A2, DRD3, SLC6A3, DRD4, DRD5 (Dexmethylphenidate)
CSF1R, PDGFRB, PDGFRA, KIT, TEK, KDR (Ripretinib)
HDAC3, HDAC1, HDAC11, NAMPT, HDAC2, HDAC10, HDAC8 (Chidamide)
SCN10A, SCN5A, SCN3A, SCN1A, SCN2A (Cinchocaine)
LIPE, AKR1C2, AKR1C3, PTGS1, PTGS2, PTGDS (Naproxen)
AR, ANXA1, ABCB11, PGR, CYP3A5, NR3C1 (Clobetasol Propionate)
